Gene set: deltaf508cftr
Species: Homo sapiens
Database: Harmonizome dataset GeneRIF Biological Term Annotations
Set type: biological term
Association: gene-biological term associations from literature-supported statements describing functions of genes
Measurement: association by literature curation

Genes (7):
- HSPA8 (heat shock protein family A (Hsp70) member 8)
- ATF6 (activating transcription factor 6)
- CFTR (CF transmembrane conductance regulator)
- ANXA5 (annexin A5)
- ERP29 (endoplasmic reticulum protein 29)
- HSPA5 (heat shock protein family A (Hsp70) member 5)
- GOPC (golgi associated PDZ and coiled-coil motif containing)
